Organism: Homo sapiens
Source: miEAA, NPInter mature

microRNAs (14):
- hsa-miR-196b-3p
- hsa-miR-3529-5p
- hsa-miR-378a-5p
- hsa-miR-378b
- hsa-miR-378c
- hsa-miR-378d
- hsa-miR-378e
- hsa-miR-378f
- hsa-miR-378h
- hsa-miR-378i
- hsa-miR-379-3p
- hsa-miR-422a
- hsa-miR-4458
- hsa-miR-4500

microRNA set: NONHSAG011651
